GO term: endodermal cell fate commitment
Species: Rattus norvegicus
Database: Gene Ontology annotations
Description: The cell differentiation process that results in commitment of a cell to become part of the endoderm.
Identifier: GO:0001711
Synonyms: endoderm cell fate commitment
Parent terms: is a cell fate commitment involved in formation of primary germ layer; part of endodermal cell differentiation
Child terms with annotated genes: endodermal cell fate specification (6); endodermal cell fate determination (2)
Aspect: biological process
Evidence codes: IEA electronic annotation; ISO sequence orthology; ISS sequence or structural similarity

Genes annotated directly (7):
- Cdc73 (cell division cycle 73): involved in, ISS; ISO
- Ctnnb1 (catenin beta 1): acts upstream of or within, ISO
- Ctr9 (CTR9 component of Paf1/RNA polymerase II complex): involved in, IEA; ISO
- Leo1 (LEO1 component of Paf1/RNA polymerase II complex): involved in, ISS; ISO
- Paf1 (PAF1 component of Paf1/RNA polymerase II complex): involved in, ISS; IEA; ISO
- Pou5f1 (POU class 5 homeobox 1): acts upstream of or within, ISO
- Rtf1 (Rtf1, Paf1/RNA polymerase II complex component, homolog (S. cerevisiae)): involved in, IEA; ISO

Further genes annotated to more specific terms (6):
Gata6 Eomes Sox2 Sox17 Nanog Hnf1b
